GO term: L-cystine L-cysteine-lyase (deaminating) activity
Species: Sus scrofa
Database: Gene Ontology annotations
Description: Catalysis of the reaction: L-cystine + H2O = S-sulfanyl-L-cysteine + pyruvate + NH4+.
Identifier: GO:0044540
Parent terms: is a carbon-sulfur lyase activity
Aspect: molecular function
Evidence codes: IEA electronic annotation; ISS sequence or structural similarity

Genes annotated directly (1):
- CTH (cystathionine gamma-lyase): enables, IEA; ISS
